microRNA: hsa-miR-106b-5p (part 3 of 3)
Species: Homo sapiens
Database: DIANA-TarBase v9

Targets supported by HITS-CLIP, PAR-CLIP, continued:
TTPAL, TMEM158, HCFC2, PAFAH1B1, HLCS, RTN3, MYSM1, PRKAR2B, PRR11, HDAC3, TNFRSF17, ELK4, RAB8A, CCDC174, MOCS2, FCHO1, SETD3, AFG3L2, ZNF24, NFATC3, ZNF407, TCAF1, ITM2C, ATP11A, FNDC3B,
NIT1, NHS, ADPRS, RBM47, ATG3, MRPL35, PDIK1L, RHOC, THADA, FEM1B, ZNF792, CCDC88A, COL6A1, USP31, CHAC2, TXNDC12, UBN2, AP3B1, SNX12, EIF5B, ADCY6, PSMD12, NAMPT, NNT, YY1,
MARK3, DCUN1D3, CSDE1, BCL7A, RAB7A, LAMP1, NCK2, CCNY, CCNE1, PEX6, EWSR1, PRC1, FNDC3A, EAPP, SOWAHC, POLE3, HCN1, YTHDC1, ABCC3, INTS8, CCNE2, NHLRC2, SMC4, CD200R1, SLC7A2,
SRRM2, ENSG00000285253, ZNF671, SC5D, WDR62, CNOT8, AFAP1, DHCR24, TRPS1, NT5C1B-RDH14, JADE3, EPB41L2, CXADR, CNOT7, SINHCAF, NCAPD3, CDH1, MBD5, PLEKHA3, TMTC3, PIK3C3, YPEL2, UBE2H, IMP3, STARD7,
RAB5C, INAFM2, MKLN1, CHN1, RPL37A, TEX261, STT3A, SLC30A9, KIF18B, LARP4, FGFBP3, MMD, ACSL4, FAM193A, RNF217, SUCO, GPATCH2, CETN2, CASK, FAM120A, IKZF2, TBC1D20, EXOC8, CDC73, AGRN,
DYRK1A, IMMT, ZKSCAN1, PPP2CA, C22orf39, SBNO1, SKIDA1, OAZ1, PDCD1LG2, YWHAE, EFHD2, GSTCD, ANKRD46, PRPF19, POC1B-GALNT4, VPS35, CXXC5, ARIH1, BNIP2, SLC35F2, CDYL2, TMTC1, RNF10, LMO3, TMX2,
SDE2, ARAP3, RMND5B, SLC25A39, GLT8D1, LIF, GAK, MKI67, PSMD10, RUFY2, KCNH8, UBE2O, TBC1D16, VCAN, LRRC8A, REV3L, RUNX3, VCPKMT, MIMS1, PACS2, NEUROG2, ARHGAP35, UEVLD, DDX46, GPBP1,
BRWD3, CAMSAP2, ZNF223, MACROH2A1, TCFL5, ARIH2, PHF13, KRAS, PEA15, MAPK6, CSNK1D, BCL9L, DFFA, NPAS2, ITGA5, ARF3, PBX3, DKK1, G3BP2, MRPL42, TGM1, TMEM267, BAG3, NUDCD2, LONP2,
ING3, MSH6, HERPUD1, FSD1, CNOT9, PGM2L1, SMARCD2, DLX1, CDCA4, SDAD1, MLH3, KLHL7, COASY, SLC4A7, NPEPPS, TMEM59, NUP88, COX10, ADAM17, ATPAF1, ZNF292, CABYR, TMOD3, GOSR1, GEMIN4,
CBLL1, ENSG00000284292, CPSF6, LYN, ANKHD1-EIF4EBP3, GNAL, IREB2, SDCBP, IKZF4, PLEKHG3, NUMB, EFL1, GTF2H3, ZBTB37, CARNMT1, CDC23, PPIL2, SMIM7, TBX3, MYOF, ENSG00000270299, XPNPEP1, FURIN, SLC2A1, NRIP1,
TANC2, PELI1, PTPRD, SPTLC2, KICS2, PTOV1, EMG1, FSD1L, TBCC, TM2D2, LYSMD3, MECOM, MFGE8, MEA1, UBE2K, KMT2C, DAZAP1, PWWP2A, XPO4, PKNOX1, CDS2, PRKCB, SIKE1, IL17RB, ZNF398,
GNA13, TSKU, PTGES3, RNF185, GNPTAB, DNAJC15, MAP3K11, TJAP1, FZD3, PAPOLG, GPR107, NDUFAB1, PDZD8, HNRNPA0, PIGS, HIVEP2, PGGT1B, PGK1, FAM169A, COMMD5, RPS27A, GATA6, LAMP3, F2RL1, SDC2,
DSEL, SRSF1, NUP43, TMEM200C, USP34, DLD, CHRAC1, TLE4, ALDH18A1, SLC11A2, TRMT5, UQCRC1, PRLR, PHLDB2, VPS18, STIL, DUSP2, MTUS1, ZC3H15, CTDSPL2, FCHO2, SCRIB, HOOK3, IGF2BP2, CLSTN3,
ARHGAP11A, SEC23B, ZFC3H1, PITRM1, CHIC1, TFPI, CAMTA1, NFAT5, ARHGEF12, PHF2, CC2D1A, STARD13, POU6F1, SLC16A7, BAG4, POGK, ZNF180, DOCK7, HBP1, CCDC85C, CMTR1, FAM13B, TRIM3, URM1, GPR37,
PER2, KIF18A, ZBTB44, SOX12, EGFR, SFXN5, MRPL13, KDM4C, ATP1A1, ARMC8, RBM33, MRPL51, AKR7A2, CTCF, EIF2S3B, CCDC186, SIDT2, LEPROT, FAM161A, PRRC1, C18orf54, RRN3, SLC23A2, PLSCR3, KIAA0513,
BRPF3, PDE4B, CTDSPL, CRNKL1, ARF6, RNF138, PGBD4, OLA1, PPIG, TET1, BTBD3, ZNF681, USP9X, MRPL36, MIER2, TNRC18, SLC30A1, SLC9A6, SGMS1, CHD2, ATP6V1C1, NFIL3, CORO1C, FZD5, EIF4G3,
MARCKSL1, PSMD13, RAD1, FYN, IGSF3, HAPSTR1, MRPL20, HOOK1, USP21, KRT8, RETREG3, GULP1, TRAF6, IRS1, CBX6, SOS1, DAP, LDHA, BUB1, CDC25A, TRAPPC10, PSAP, CCT2, ARHGAP29, ENDOD1,
DNAJB11, ARL8B, TNPO1, USP37, GPR137C, OGT, SMC1A, ANXA2, PPP2R1A, PDK1, FASTKD4, CREBL2, AHSA1, PAK2, GPATCH2L, ADNP, DYNC1LI2, CAPN15, CETN3, TPPP, BCL2, TNRC6C, SENP5, USP30, NRBP1,
ACTL6A, CDC123, SLC67A2, ARPP19, ZKSCAN5, WIPI2, ZDHHC6, ING1, CDK2AP1, MTMR4, TRIM25, ZRANB1, NDUFB5, ADGRE5, SERINC1, TCF4, FCMR, GDI1, EP400, FSTL5, ZNF451, SGMS2, FYRD1, PPP1CB, YPEL5,
PLCG1, TEAD1, LDB1, SCML2, STRN4, IL17RD, ZFP1, LGALS3, SOCS4, VIRMA, BBS10, RFC1, KLHL11, EVI5, BTAF1, PPM1L, METAP1, RFFL, KIF20A, PCNP, CEP85, MITF, CHTF8, SCLY, ZNF264,
SYK, DBN1, TTC3, ALMS1, PDE10A, TBC1D4, BRWD1, MTFR2, CABLES1, NCOA5, KMT2B, DHX8, SP8, PPP1R15B, C9orf72, WDR47, ZBTB20, MYO1D, ZSWIM8, BAG5, PBX2, CD83, CNBP, RAB11FIP2, DNAJC6,
RPS14, CCDC93, FAM133B, DNPH1, PDS5A, HLTF, SPAG7, MBLAC2, MITD1, HERC5, ARHGEF6, SOX7, B4GALT3, ANKH, TP53INP2, TTI1, IRF2, ZNF736, ONECUT2, NUCB1, NIPBL, WASF1, ZNF624, SLC31A1, PTAR1,
RNF4, LARP4B, TADA2B, FIGNL1, PITHD1, MANEA, AHDC1, ATG101, PPP1R21, TM7SF3, NAPA, MBD6, DUSP18, SUPT16H, UFM1, MLXIP, POLR3G, ZNF512B, HECTD2, PHF1, PREPL, CSNK1G3, DHX15, SURF4, F11R,
TAF2, VAPB, CARM1, PTPDC1, PRKAA2, MAL2, MAPRE1, DNAJC3, LIMK2, SH3GLB2, NSMF, FRY, TTLL11, XRCC2, HCLS1, XRN2, PPP2R5E, DSP, GALNT3, RTN2, E2F6, RASAL2, WDR89, KIF1A, TMEM219,
CAMK4, TRIM37, PRDM1, GGNBP2, PHC3, SRGAP1, TFCP2, TSC1, APC, USP16, ACACA, GTF3C3, RARA, MYLK, ECT2, PCDHA9, ATP6V1A, MGRN1, TAOK3, PFKFB3, BTBD10, GRK2, SESN1, FAM20B, LHFPL2,
EPHA7, PIGM, GUCD1, PRKACA, TSPAN13, RASSF8, MALT1, SYNGAP1, SUFU, SLC1A5, BICD2, INPP5A, SLC39A9, NIBAN2, EYA1, VLDLR, EIF4B, EEF2, RBBP6, LARP7, EPHA2, SLC30A6, LAMC1, PCGF2, TOPBP1,
BHLHE40, AP3D1, BCL11B, ACP1, RANBP6, ZNF141, UGGT1, SMAD5, RAB5A, AGL, RTL10, ZNF142, NUP62CL, SMIM5, TRIM27, NR2C1, NEXMIF, MAP4K5, SEL1L, TRIM26, BARD1, RCCD1, WASF2, ATP5MF-PTCD1, EIF3I,
SUPT20H, CNTNAP5, STRN3, ELL2, SEC61A1, IRF4, RBBP4, DPP8, PHF6, MTCL3, DENND5B, WASHC4, HEATR1, RNASEH1, RIN2, UNC5B, ATP11B, UBE2G1, NDUFB2, HERC4, RNF2, ZNF622, CUX1, MBD2, MYO3A,
KIF11, TSTD2, LYST, KLF3, OGA, CAVIN1, HMGN4, ADARB1, MSL2, USO1, DYNC1H1, TP53INP1, KDM6B, MED6, PKN2, PPP1R2, POGZ, SUDS3, IQGAP1, PKIA, ATP10A, PTPN11, ITPR3, FZD7, ZNF275,
SYT17, SLC60A1, ASCC2, ATP6V1G1, BAG6, DCAF5, SUGT1, CISD2, RALGPS1, TFAM, BRI3BP, MRPS27, DDX19A, LAMB2, ENSG00000254692, JKAMP, LAPTM4B, POLDIP2, BCL7B, CALM1, RRM2B, PLEKHF2, MIMS2, OSGIN2, FHIP2A,
LRRC57, PARP6, ARID1B, ZNF280B, NEK7, ERGIC3, ZFP14, PXN, ZNF608, RPF2, POLR3A, ASB3, RPS6KA6, MDM4, CEP164, MSANTD4, EPN1, CHKA, ZNF687, GLCCI1, AHCYL1, DENND6A, SCAF11, APAF1, CYRIA,
SHOC2, STOX2, DUSP10, TAB3, PBXIP1, LARP1B, NHSL3, GCAT, NSDHL, CAST, EIF3A, PRDM16, SGK3, RAB8B, VPS54, HERC1, RC3H2, RBM18, SAMD12, ANLN, FLAD1, SZT2, UBE2Z, GLB1, UBE2J1,
TMEM156, ZNF678, GFPT1, CHD3, TRIOBP, VEZT, MARF1, AXL, CENPP, BBIP1, EIF4A2, SPG7, STAT1, RAP1B, PRDX6, RBMS1, DCLK2, IP6K1, CD47, KLHL15, SCRN1, TOR3A, HECTD4, MET, UPF1,
TGFBR1, COPS7A, ZNF639, CIC, SATB1, SOCS5, ADSL, TMED3, BTN3A1, FOXA1, ZNF592, VCP, DDX5, FAM204A, CSTF2T, ERH, ZNF609, HYCC2, CCNI, API5, EXPH5, ATG14, TIMMDC1, CHUK, SLC38A9,
GAN, FER, RER1, ICE1, CRAMP1, TRMU, PCYT1A, ASCC3, ETF1, MRTFA, TYW5, TCF7L1, ETAA1, SOX4, ERF, BMP2, IQSEC2, ELAVL2, ENTPD4, SLAIN2, RBBP5, CSNK2A1, NFIX, E2F5, USP3,
ACVR1B, CTNND1, ABTB1, HOXB2, HSPA4L, RAN, RMC1, MTPN, YIPF6, ZNF445, ZCCHC3, GJC1, BCL2L11, PRPF4, NUCKS1, ANXA7, TMEM18, EDEM3, CEP41, RPIA, C2CD5, CREB1, ROCK1, SLC2A13, CEMIP2,
COL3A1, PLXND1, GPR156, VHL, KDM6A, FUCA2, LRP8, MPV17, ABHD13, AUTS2, ALG13, ACD, ATP2B1, RSRP1, PPIP5K2, DCAF12, FLOT2, ANXA5, SRPK2, SLC71A2, SPTSSA, ENAH, ARHGAP18, CDCA7, CEBPZOS,
WRN, KCTD3, PPP4R1, NOC3L, S100PBP, SLC1A2, AR, PPP1R14B, TLK1, EMP1, SRPRB, KLHL36, TUBB4B, TRAK2, CPEB2, CASP2, MYB, TRIP6, GMEB2, ZNF721, SNX2, SMG5, TET2, SACK1D, RIT1,
HNRNPDL, GNB5, RABEP1, LYPLA2, AP5M1, KLHL42, OTUD7B, AASDHPPT, SLMAP, PPM1A, ZBTB22, SEPTIN3, SET, DCAF7, CDK19, MCUR1, FBRSL1, DUSP3, ZNF106, SPATS2L, CAMK2N2, NOL4L, LEPR, STAM2, E2F2,
HMGCS1, CFL2, IARS2, MRPS16, APPBP2, PRDM6, RASA1, PCMT1, ETS1, ADM, RBM26, ATF1, FILIP1L, FOXI3, ANKRD13C, MYO5B, HNRNPA3, TMEM183A, SALL1, MYL12B, WASF3, IFIT1, SPCS3, COLQ, KIF3A,
LATS2, MPHOSPH10, UNC50, DEGS1, MTLN, PEX26, LNPEP, INIP, ST8SIA2, UFL1, KMT2D, TTLL4, CLU, TBCEL, BECN1, SCYL2, CYBRD1, SIPA1L2, ADAM9, TIGAR, TMEM209, KIF13B, ESYT2, ILF3, ZNF597,
RBM4, CD44, SLFN5, ADAM10, PIGN, ZNF776, SYNM, TEX2, OSBPL11, SHLD3, RIMOC1, NFKB1, SKIC8, PRMT5, CCT3, GFM2, MYO9A, SACK1B, EIF4EBP2, MDN1, PGPEP1, ANKRD49, TMEM170B, CFLAR, ARHGAP1,
CSTF1, PSMA4, METTL14, BDH1, RFXAP, SLC39A1, WIPF2, CYP2U1, NUP210, MAP2K1, KANSL1, GRAMD1A, WAC, MGAT5, GIGYF2, GPHN, PRMT3, CCNT2, SPRED1, MAPK7, BTBD1, YWHAB, DDX21, FBXW7, NEIL3,
SLC4A8, KAT7, PPP1R18, HYOU1, ABCA1, APMAP, NUDT3, ENTPD6, RRAGD, ANKRD28, NDUFB11, ZNF737, SLC2A3, FGL2, SNX16, GTF3C4, CAPN2, TMEM181, ENO1, CBX1, PLCXD1, PDE7A, VASH2, MIOS, RHOA,
BAZ2B, ZNF618, BIVM-ERCC5, APOOL, RSRC2, NFE2L1, KHDC4, TRIM28, HOXC8, XIAP, SMG7, MOB4, DOCK3, CHORDC1, ELF1, ANO8, TP53BP2, ZUP1, TCEAL9, DYRK2, EIF4E2, DIAPH2, EIF3D, KIDINS220, PGAP1,
PRPF3, COMMD10, ATP6V0B, AUP1, MALSU1, GALNT7, MAD2L1BP, NOTCH1, YME1L1, TYW3, PCMTD1, SCAP, PRAG1, CSE1L, CLN8, AVL9, L1CAM, CKAP2, THEMIS2, NRM, TMEM50B, GDAP2, MBTD1, HECA, COL1A1,
HNRNPA2B1, ZNF644, RNF169, TIMM23B, C1QBP, STRBP, TBPL1, RAD54L2, MCM4, WDR82, ZFP3, SPPL2A, ECHS1, RAP2B, PET100, CEBPZ, FREM3, RBM24, GPCPD1, SREK1, PBRM1, CAMK2D, C6orf62, TMEM33, GNG12,
DDB1, CSRP1, AKAP13, ANKRD13D, HUWE1, SPRED2, HEXA, ANGEL2, CDYL, NSG1, INTS15, TLE1, MFAP3L, KIF14, AMIGO2, FBXO34, PPP2R2A, ZER1, RECK, SEC22B, BRCA1, GRN, SFRP1, RANBP17, TGFBRAP1,
RBMS2, FKBP1A, KIAA1191, AGAP1, CBL, MYL12A, KDM7A, TULP4, KLF5, PARS2, NIPSNAP2, GSPT2, ADAR, CALM2, RAP1A, COG5, SORT1, PDCD4, POLR1E, DCAF17, ZNF148, ABHD17C, AHCTF1, FBRS, SNAI2,
NCOA7, SETD2, COL5A2, SMC6, USP51, SKA2, SH3PXD2A, TSPYL1, B4GALT5, USP11, FNIP1, ALG10B, PHTF2, PDE3B, CENPU, ATE1, NEDD4L, STXBP3, OTUD3, KLHL14, SNAPIN, NCOA4, RNF25, USP54, CASKIN2,
DISP1, BRAP, TAOK1, SNX25, ARHGEF7, SPAG9, TUBB, AP4E1, FOXRED2, GDF11, PEX5L, MTA2, AAMP, ZFAND6, PRDM2, PGAM5, CNNM2, OAZ2, ETV1, GPR3, PLEKHM1, POM121C, MARCKS, BMP2K, MME,
FAM110C, PHLPP2, MAML2, CELF2, SFXN1, FBXO41, PRKX, MTX3, USP48, ZBTB47, SH3RF1, KANK1, CPEB4, RNF168, MGAT4B, DOCK6, TMF1, GRK3, FADS2, KTN1, CALU, DDHD2, SLCO5A1, FSCN1, SYNJ2BP,
VNN2, MAP3K2, RALYL, GID8, UBE2D3, MAST3, RFK, ATAD2B, FAM228B, XPO1, CASC3, CELF1, FOXJ2, NUMBL, SHROOM3, RBM15, FOXJ3, SLC52A2, PHF20, PDK4, CEP192, ZNF865, MYO9B, ABHD14B, ITGB5,
TGFB2, PRDX2, MON1B, LMCD1, NUP107, GCOM1, RPL4, PGP, KIF13A, COG1, PMF1, CAPRIN1, ERP29, BIRC2, GRHL1, SQLE, CIRBP, FMNL3, SRSF6, MBP, ZNF317, GRWD1, CACNB4, FKBP7, PFDN4,
PCNX3, AFF3, FAM111A, BIRC6, TBL1XR1, RASSF2, RAB31, PIK3R3, IARS1, RAB35, CREB3L2, RNF128, KCTD9, RNF170, WDR43, PPARD, IKZF5, NTRK2, PCNX4, ARHGAP42, WDR13, KIF3B, RNPS1, SMYD5, NR2C2AP,
ANP32E, ATP6V0D1, DYNLT1, GATAD2B, GCC2, ATP13A2, ECE1, PPP1R8, ZNF426, NUP50, SPTY2D1, KCNJ2, ZNF680, AKT1, ARCN1, AHCY, WDR48, CRIPT, FAM168B, SLC19A2, SPEN, ZNF436, NOAZFP, SLC7A1, CDK13,
MORF4L1, RAPGEF6, INPP5K, WWC3, ATAD5, NXF1, SLC35H1, SEMA4F, PHF12, TBC1D2, SLC25A6, ADNP2, BLTP3B, GPRIN3, SKIL, OSBP, LMNB1, PDK3, CARHSP1, FBXL4, CPEB3, ATM, TFE3, PTGR1, YTHDF3,
ZFYVE16, ATP6V1B2, IQGAP2, VEZF1, SECISBP2L, RBP1, ZBTB11, BBX, TRIO, ETV5, SNTB1, SNX17, TMEM248, SPTBN1, PCDHB11, OCIAD2, TNFRSF6B, ZNF74, MAF1, GLO1, LMAN1, STK40, CILK1, SLC35D1, DCAF16,
HIC2, DNAJC27, TGFBI, QSOX1, SEH1L, AFTPH, PABPC4L, CCN2, C5orf22, WSB2, LIN54, MAP4K4, SAFB2, ANKS1A, RXRB, ZMYM2, ELOVL5, RPL18A, SERPINB9, IL6ST, ZBTB38, UBE2Q2

Targets supported by HITS-CLIP, PAR-CLIP, qCLASH (189):
NCEH1, HSP90AA1, TSR1, CAD, EEF1G, SLC22A23, AAK1, CLTC, TMEM54, ANKRD29, GATD1, PANK2, HMGA2, ZNF805, MYCL, IPMK, STT3B, SLC7A5, COA5, GIT2, SERBP1, SLC7A11, GOLT1B, SFT2D2, REEP5,
ELOA, CDV3, MT-CYB, XPO5, MOB1A, MAP3K4, PLEC, MKNK2, ATP9A, NUP205, GAB1, HECTD1, PPP1R12B, RAB11FIP1, GARS1, CD46, PROSER3, RBM28, SRPK1, WDR26, ERO1A, WASL, SCO1, SGTB, AKAP12,
IER3, GXYLT1, NUFIP2, PRKDC, ARFGEF2, NOP9, HCCS, TKT, NABP1, SLC38A2, RABGGTB, NFIC, RNF139, TPR, GBP3, GPI, EEIG1, KLF10, BIRC5, FRMD4A, SNX27, HSPA8, SEC16A, ASPM, DMXL1,
ASAP2, ZC3H4, MDM2, EMSY, ARL4C, E2F7, ICMT, FOSL1, NCKAP1, USP12, TICRR, UBR4, RAC1, SPATA7, PXK, RASA2, BUD23, GLS, PDLIM5, MATCAP2, RASSF3, MT-CO1, ARL1, VMA21, PRXL2C,
FECH, PAIP1, PANK3, TM9SF2, TRIP11, KIRREL1, PDIA3, IER3IP1, SSH1, TSC22D2, CMIP, ATG9A, EXOSC10, DCP2, LRCH1, MAP3K5, AMOTL2, HM13, F2R, TMED5, GAPDH, TRIP13, NAA50, F3, TOMM20,
CUL7, BAMBI, LRBA, YOD1, STX12, ZFYVE26, UBE3C, TTC19, ZNF12, MAP3K9, PURA, WDR36, RBM34, SSH2, PYCR2, BAZ2A, NUP153, DSTYK, CCSAP, MT-CO2, TNFRSF10B, GRSF1, RPS6KA4, RPS6KC1, PPP1R37,
SEMA7A, ZNF827, UHMK1, UVSSA, AGO2, ITGB4, HIF1A, DOCK5, RAB10, AGFG1, ACBD3, TOLLIP, LAPTM4A, SNX30, ARID4B, MT-CO3, SLC25A46, RRAS2, CASD1, RPRD1A, BLTP2, SUZ12, LTAP1, SLC35F5, TRPM7,
DPY19L1, ANKRD33B, FAT1, TRIB1, SNTB2, XPO6, NFIB, TPM4, NARS1, GTPBP10, IFT88, CCDC50, PKD1, PHF23

Targets supported by HITS-CLIP, qCLASH (41):
- TMEM62 (transmembrane protein 62)
- DPP3 (dipeptidyl peptidase 3)
- MICAL2 (microtubule associated monooxygenase, calponin and LIM domain containing 2)
- MT-ND5 (mitochondrially encoded NADH dehydrogenase 5)
- BICC1 (BicC family RNA binding protein 1)
- ZFP36 (ZFP36 zinc finger CCCH-type)
- DYNC2H1 (dynein cytoplasmic 2 heavy chain 1)
- GLIPR1 (GLI pathogenesis related 1)
- SPRYD7 (SPRY domain containing 7)
- ERGIC1 (endoplasmic reticulum-golgi intermediate compartment 1)
- NOP58 (NOP58 ribonucleoprotein)
- GOLGA4 (golgin A4)
- PHKB (phosphorylase kinase regulatory subunit beta)
- RALGAPA1 (Ral GTPase activating protein catalytic subunit alpha 1)
- SLC40A1 (solute carrier family 40 member 1)
- CSMD3 (CUB and Sushi multiple domains 3)
- PIEZO1 (piezo type mechanosensitive ion channel component 1 (Er blood group))
- RAB2A (RAB2A, member RAS oncogene family)
- CDS1 (CDP-diacylglycerol synthase 1)
- LRRK1 (leucine rich repeat kinase 1)
- SSBP3 (single stranded DNA binding protein 3)
- AADAT (aminoadipate aminotransferase)
- AC132217.2
- CYP26B1 (cytochrome P450 family 26 subfamily B member 1)
- CACUL1 (CDK2 associated cullin domain 1)
- PKP2 (plakophilin 2)
- ASPH (aspartate beta-hydroxylase)
- ZNF100 (zinc finger protein 100)
- PICALM (phosphatidylinositol binding clathrin assembly protein)
- DHRS3 (dehydrogenase/reductase 3)
- ISY1-RAB43 (ISY1-RAB43 readthrough)
- PRKAB1 (protein kinase AMP-activated non-catalytic subunit beta 1)
- ADH5 (alcohol dehydrogenase 5 (class III), chi polypeptide)
- ZNF587 (zinc finger protein 587)
- ITPRIPL2 (ITPRIP like 2)
- ALG3 (ALG3 alpha-1,3- mannosyltransferase)
- MTCH2 (mitochondrial carrier 2)
- KCNK12 (potassium two pore domain channel subfamily K member 12)
- H1-0 (H1.0 linker histone)
- COTL1 (coactosin like F-actin binding protein 1)
- HIF1AN (hypoxia inducible factor 1 subunit alpha inhibitor)

Targets supported by Luciferase Reporter Assay, Microarrays, PAR-CLIP, Western Blot (1):
RBL2

Targets supported by Luciferase Reporter Assay, PAR-CLIP (1):
- RB1 (RB transcriptional corepressor 1)

Targets supported by Microarrays (22):
ADH1C, ANKRD40CL, ASF1B, CABP2, CD34, CDC45, CDCA3, CDK5R2, EPS8, HSP90B3P, KDR, OR52K1, OTP, PRB1, PRB2, PRB4, SBSN, SPATA46, SSX2, TLR2, TNNI1, UBE2C

Targets supported by Microarrays, PAR-CLIP (20):
- COMMD6 (COMM domain containing 6)
- BRMS1L (BRMS1 like transcriptional repressor)
- PUDP (pseudouridine 5'-phosphatase)
- FASTK (Fas activated serine/threonine kinase)
- FANCG (FA complementation group G)
- MRPL24 (mitochondrial ribosomal protein L24)
- COQ2 (coenzyme Q2, polyprenyltransferase)
- AURKB (aurora kinase B)
- DAZAP2 (DAZ associated protein 2)
- OAS3 (2'-5'-oligoadenylate synthetase 3)
- RNH1 (ribonuclease/angiogenin inhibitor 1)
- SHTN1 (shootin 1)
- IFIT5 (interferon induced protein with tetratricopeptide repeats 5)
- JPT1 (Jupiter microtubule associated homolog 1)
- SUMF1 (sulfatase modifying factor 1)
- IFNAR2 (interferon alpha and beta receptor subunit 2)
- SGPL1 (sphingosine-1-phosphate lyase 1)
- BLNK (B cell linker)
- UNG (uracil DNA glycosylase)
- ZFTA (zinc finger translocation associated)

Targets supported by PAR-CLIP (1337):
AKIRIN2 FBXW8 NQO1 P3H2 SLC35E2A ZNF33A IFNGR2 EYA3 PPP1R14C EMC3 H3-3B SASS6 MMRN2 RBM7 NAALADL2 BACH1 ZNF813 CENPH TRIM65 NBPF1 PYCR1 LARGE2 DDX49 TRAF4 WDR37
GOLGA3 CD69 STMP1 BID SULT4A1 GMPPB NDUFA6 MTG2 CD70 FBXL7 N4BP2L2 MUC1 CREBZF ZNF551 NRG4 C8orf33 PLEKHB2 TXNRD2 UBXN6 RP1 THG1L NAXD STRIP1 NME6 SERPINB5
QTRT2 KRT19 BET1L MPP7 NAB2 RUNX1 SLC35F3 SP140L KCNB1 ATP6V0A2 RBM3 MED21 B3GALT6 CUTA CDK7 HBE1 PTPN7 CCNI2 LIMD1 ANXA3 ZWINT DKC1 U2AF1L4 HSD17B7 NT5C3A
ZNF37A NBPF10 FOXA3 C19orf47 LSM1 JMJD8 BCAP31 MIEF1 TRABD NDUFS2 THRA TTF2 CHLSN EPB41L4B MAD2L1 PACSIN2 ZNF738 PRKAR1A TRIM11 RAG1 TBX19 LEPROTL1 MUC13 RAB1A DMAC2
PRCP DOK2 TCIRG1 FAS HDAC2 NPR3 RFX8 ITGA3 TNFSF13B UBE2E3 HTRA2 SANBR ANO6 VTI1B HBS1L EGLN3 PEX7 DUOX1 NALF2 EIF2D CXCL3 TPRG1 RNF34 MAPK8IP2 CLDND1
RTCB RSL24D1 ZNF221 SAC3D1 SIM2 RTF1 OPN3 MACC1 SDK2 SUPV3L1 CDR2 HRH3 CREB5 CDC42SE1 POLR2A COX7A2L FAM86C1P CNOT3 POSTN H2AC25 COL2A1 STK11IP BNIP3L IKZF3 MC1R
SAMD1 USP44 TMCO6 DDIAS BLCAP ENSG00000285526 ZNF217 MKS1 ZSCAN9 RABIF P4HA2 NUDT18 TBC1D10C ZNF606 MTFR1 MIB1 DNAJC5B RBM27 AGBL3 POMGNT1 TBKBP1 MAP4K1 ZNF165 SAV1 CYB561D1
PTTG1IP MUC4 SATB2 PNKD MCL1 KL AP1S2 SNRPD3 DEPDC1 PSME3IP1 CCNG2 BTN2A2 RGSL1 KDM5C PML RGS20 SSR1 ZBTB35 RPAP1 ELP6 PTCD1 S1PR1 GFPT2 RAB11A MGST1
NACA PNPLA8 IFNAR1 ERGIC2 RAB39B ADD2 SLC39A7 NES PCDH10 WNT7B TMEM79 ROS1 SH3TC1 CUL9 RHOT1 HMX3 NIPAL1 ZFYVE1 ACTA2 CBFB FXR2 CBX8 LSM12 SNX9 RAB27A
ETV6 C8orf34 TMEM250 TMEM151A TMEM17 MBD4 RAB14 ELAVL1 ZNF549 PHB1 RSRC1 LYRM4 CCNF ZNF778 FIGN SSRP1 AP1M2 PSMB3 MED7 RPS29 PTPMT1 ARRB1 RSAD2 ZBTB39 TUBB4A
GDI2 SELENOM RHOU ZNF800 ATF7 SLC12A7 GMPR CCHCR1 C3orf52 TUSC2 C3orf38 NIP7 S100P CHMP1A KRT81 ETFRF1 SP4 TAPBP ITPK1 LRATD1 PSEN2 SDSL ASZ1 PAQR7 TMEM242
KLHL26 KTI12 ARID3A LRP11 PLA2G12A MTA1 PIGT TELO2 SYNPO ZC3H10 CPNE8 GABBR1 LSM3 DBNDD1 PACRGL PRCC CHST9 SNRNP70 MAP2K2 RAB3D ZNF354B B3GNT5 LUC7L2 C11orf58 CHERP
GALR2 OTUD5 SLC35E4 WDR81 VPS25 CCDC32 TRIM14 NEU3 UGDH SLC24A1 PAK4 SPC24 ARHGEF2 TRIM4 TUFM CXCL6 WDFY4 CHPF2 ENSA UBE2D4 TMA16 SAMSN1 YARS2 C1orf210 POLR1F
SACK1F CTHRC1 OXSM TSPAN17 UBASH3A COA8 PUS7 COL11A2 SMG8 RPTOR BSCL2 HELZ2 CXCL5 AICDA ZNF605 STK11 TMEM9 CASZ1 SIX1 DHX38 PAX6 CLDN12 ATP1B1 LCORL CDK2AP2
SP100 CLCC1 GSTM3 ZBED1 NSMCE2 NDEL1 TACO1 PSMB1 ZNF526 SZRD1 SDF4 TIMM17A VPS26C MFSD2A IRF8 PLCL2 SLC10A4 PLPPR2 ARMC7 MAGEC1 CERK KIF22 LCK CTSL UBC
PPM1B ZW10 DYRK3 GPALPP1 ZNF559 URGCP DIAPH3 RND3 GIPC1 MTPAP SLAMF1 POLR3D TSSC4 TRIM38 CKAP4 FN3KRP NMUR2 ZNF614 ADAMTS3 TNFSF11 SAE1 TCEA2 PPP1R16B SACK1H XYLT2
LIN28A CARD8 HLX CD207 FAM13A TEC CFHR3 BORA STX3 IGF2BP3 HDHD3 RBFA CELSR1 NRG1 PLPP1 POLD1 GTPBP1 CDIN1 ZBED8L SPINT2 EYA4 ARF5 ERRFI1 CD48 CHST3
PLK3 CPNE7 STEAP4 HBD KCTD21 MRPL3 CHAMP1 BMPR1A TPBG LAMP5 CCNA2 RNF111 BICDL1 ARL5A SLFN11 RPL27A MRPL43 SYNJ2 MARS1 SLC25A25 HNRNPU MAX IL17RC MRPL18 CACTIN
ZNF429 MED4 TFB1M SP3 WBP1L SF3B5 AKT2 CADM1 ABRAXAS1 CEP19 PKMYT1 NKX1-2 GCSAM PRKCD NUDT16 ENSG00000249209 CCR6 ZNF525 AAR2 AIRIM CXorf38 NOS3 DENND1C CYP1B1 USH1G
GDF15 RAD18 RERE NADK CCN3 H2BC5 MCCC2 POLR3K SLC4A5 HSPB6 FUNDC1 CD101 DDA1 EIF3K CHCHD3 EFNA4 ZMYND8 RFC3 SH2D7 SPOP ZBED5 FLYWCH1 SQSTM1 PCDHB4 IMPDH2
PITPNM2 PITX2 TRIM52 COA4 TPST1 RAB18 STRADB TP73 ZNF28 RPL36A SPR FBXL18 CLDN4 NDUFB3 RRP1B WDR12 PDE4DIP AQP3 RGS3 POLR2M RNF149 UBE2D2 FLNC LIN28B STAT5B
DHPS MED25 RAB4A FIP1L1 HYCC1 THUMPD1 RUVBL1 FBXL6 COL18A1 ST3GAL1 ATRAID MRRF NUCLEOLIN TSPAN12 RPL18 GFER AZI2 MED23 ZBTB3 MSR1 UTP23 ZNF726 PTPN2 MXD1 ING2
DDX54 ADAT2 CES2 EHD4 SLC6A9 SDHC KLC1 EPSTI1 CSF2RB GAB3 USP1 HMGCR NDUFAF6 PUM3 COQ8A RBMX ATAD3A NKIRAS2 HSD17B10 HDAC1 PAFAH1B2 RNF113A CAMSAP3 SOCS2 UGT8
OCLN AEN FGFR1OP2 AAAS NECTIN1 INO80 SLFN13 DAB2 EIF1B DENND3 KANTR NSMAF PIGH CSNK2A3 AJM1 RBM15B EXOC7 KLHL28 FDXR STX5 POLR2F TAF1C ARHGDIB RPS28 RIPK4
ADGRF4 TANGO2 SLCO4A1 ATG4B BLOC1S6 RASSF1 MED22 INHBA ADPRH SLITRK6 SH3PXD2B NOCT HUS1 CCDC86 OASL TMEM64 ZBTB14 ZNF417 PCTP ADAM19 CCDC138 PARP16 ATXN7-1 SLC33A2 WDR74
FAM110A ZNF561 GPR137 TMEM68 MFAP3 NFKBIA MARVELD2 CPPED1 SLC16A3 AP1S3 NAA11 PTPN23 CDT1 BICRA PSMA2 PIF1 MAP1S LANCL2 CASP8AP2 NDUFAF3 LSS ULK3 HOXA6 NF2 TMEM25
C8orf48 TSC22D4 SCG2 RPL11 MUC16 BCCIP GLP2R OR5D14 CTNNA1 ZNF92 TENT5A HVCN1 MBD1 DUSP1 PHF8 TMEM184A PARD6B PLCH1 OTX1 CHRFAM7A ZNF283 AOC2 PXYLP1 CRAT MORC2
LHFPL6 MISO1 NMD3 ADCY7 AP4S1 HLA-DPA1 MBD3 ARL14EP LLGL1 FAM53C BPNT1 PUS10 GOSR2 COMMD3 AOPEP LSMEM1 LAD1 MSTO1 PHTF1 OR7C2 RNF38 BMP8B CCDC14 BLOC1S3 APPL1
SPRTN SMCO1 CREB3L1 MLPH LAMTOR1 C1orf52 LLGL2 EIF3H KCTD14 BCAR1 STAT2 PPP1CA FADS1 HDGF ATP6V0A4 RDH11 CMTM3 WDR83OS CD320 ZMAT3 PRDM14 ACADM C1orf116 C12orf75 ZNF81
PLCXD2 PCIF1 CAMK1 ALDOC SLC20A2 ENTR1 FANCM TRIB3 MFHAS1 DCAF4L2 GAS2L1 CCDC120 ABHD4 MOAP1 SEMA3A COLGALT1 ITPA FTSJ1 EIF1AD MAMLD1 ULBP1 ANAPC2 IKBIP ELFN2 CPSF3
IGSF9 RPS17 SUCLA2 CBX7 CD28 DUSP22 ZNF529 UBAC1 KDSR EPHA8 EPS15L1 GGA3 TSPAN6 MOSMO MOSPD1 CHCHD1 GPAM DUSP11 ELMO2 ZNF195 RNF166 FCRLA PYURF PLPP3 ATG5
TWNK CCDC97 ARL6IP5 EEF1D XRRA1 ZMAT2 PRR5 TRIM22 NDUFS3 AHR STYXL1 TRNP1 ARHGAP45 UTP11 PCDH15 MTARC2 TMPPE HCN3 EPHX1 MECP2 METTL4 VIPAS39 DGAT1 FANCB GIPC2
TCTN1 MTERF3 ELF2 OVOL1 PUM1 TRIM35 NUDT19 GPR174 TFCP2L1 GALT NXPH4 EFNA1 POP1 UQCC4 ZNF91 POLRMT MAD2L2 TSC22D3 XRCC4 SP6 USF1 IDH3B FCF1 SMARCD3 ZNF257
AZIN1 GORASP1 SLC25A42 PET117 POLD3 H1-5 RNF7 DNMT3B B3GNT3 CLDN11 ITGB1 ACAA1 XIRP2 KNL1 NFYC NRP2 RBM42 LRRC61 ZIC5 SGPP2 GABRB3 NBPF15 FSD2 DIPK2A VCL
HOXC13 THAP5 ZNF395 MUC5B TSPAN4 MTERF4 ATF6B PRKAG1 NEK3 INPP5B MGARP HOXC6 RPS27L FBXO7 ZNF3 ACSF3 ACTR8 NCKAP5L ATP13A3 CHURC1 ZFYVE19 RBM48 MCF2L KLHL12 EEF2KMT
IL12A CD33 ZNF621 PON1 FSBP SALL3 TGM4 ATP13A5 PARP1 RBBP8 PDCD6 DMPK ST3GAL6 STX4 UCP3 ATF7IP2 SLC38A7 PATZ1 RTBDN SETD7 CEP104 ORAI1 LAPTM5 ZFAT TMCO1
ZNF391 MICALL1 DUS3L ENTPD1 ZNF684 CPA4 UQCC6 E2F4 COPS5 ZNF580 PLEKHG4B RPS3 SLC27A1 ENTPD5 CTDP1 RHOG HOMER2 DEDD2 HMGCL ZNF850 IRF1 NUP37 ZNF664 TPD52 SAMD9L
TOR2A TTYH3 ANTXR1 TUBA4B PRSS23 CGAS TUBA1C SPMIP4 CYTH3 PDP1 NOPCHAP1 WDR4 PRKCH VSIG10L RELL1 EMC7 TMEM234 MRPL49 WDTC1 SERTAD2 TBC1D24 ZKSCAN2 CRYBG2 DENND2D CDC42BPG
GID4 PIGW MACIR POLR1D ADAM15 NBPF14 MPDU1 MOB1B C6orf163 NCBP2 TNRC6A KLF13 PDE4A EIF2AK2 RGP1 MYD88 SLC35E3 FMNL1 STMN1 AMMECR1 C1orf226 LACTB2 ERI1 TSN RPLP0
PPP1R12C EDC4 AP1S1 ZNF839 SBF1 JRKL STAG2 NUMA1 TRADD ATG16L1 RAET1E ARL15 ANAPC13 ACAP3 DCAF15 RHBDF2 ANGPT1 RAD9A WDR41 IL2RB SIRT5 TAP2 BBS12 BTLA IL6R
CORO1A TAOK2 TMEM182 MAP3K13 TEDC1 PARK7 RPL15 RNF157 PARVB PTBP2 STEAP1 AKAP17A CYTIP AREL1 RGS10 HOXA9 NLE1 ORC1 NOL9 LPAR6 RCE1 SLC25A17 IRF3 FUBP3 AHNAK
NUP54 GLRX ZNF845 PKN3 MBOAT1 GJA3 ARHGDIA BET1 HS3ST5 SOX13 RUNX2 PPA1 ANGEL1 MTCP1 MGAT1 MSN ATN1 ODAPH ZFPM1 CCDC9B CIB2 HDAC7 C19orf44 ZNF544 ZHX1-C8orf76
KREMEN1 SLC6A16 VWA7 PGBD2 ZNF714 TEX12 GFOD2 STARD10 SCN5A RHOF DBNL CFAP20 CCDC141 AIFM2 SLC3A2 SRGAP2C STAU1 CALCRL CALD1 EHD2 DNAJC9 AOC3 CMKLR1 PNPO CLDN1
MTR CLN3 GUK1 DNA2 CALHM5 NAGPA RHBDD2 RNF220 SLC2A14 MIGA2 TAAR6 OXNAD1 TEF SPMIP1 SNRPA KPNA6 TCERG1 TECPR1 NDUFA11 SLC39A3 CDK10 PRMT1 ZDHHC3 ZNF7 FNDC10
RDX NDUFS4 C1GALT1 TERF2IP MTMR2 WDR76 SNRPB2 SLC39A14 TGIF2 SLC44A1 SPIRE2 CERS5 ZNF510 CPA1 SLC52A1 AMPD3 HNRNPD IRF2BP1 RNF6 XDH TRIM59 COPZ1 C17orf58 ZNF513 IFI44
APOL6 NGRN PNPLA4 ZMYM5 GPT2 ALG11 EID2 KDELR2 BABAM2 MCMBP PPIL6 MYORG UNK APOBEC3F CR1L POU2AF1 CDK9 GOLGA8B REST KCNQ4 PIWIL1 ANAPC15 OAS2 SPATA22 ZNF318
TSPO TCF20 AMER1 LCP1 DOK3 MYL9 FKBP1C PGM2 OTUD4 MTERF1 TTC31 IGSF10 SLC5A6 BEND4 GAS7 GSDME BASP1 SLC35G1 RHOQ SLC6A3 KLK6 FAM120AOS TRIM55 MESD KIF12
LMNB2 TCTN3 PDZD11 CYP27A1 PSMC2 MGLL ZNF473 JCAD VCF1 ZNF490 PFDN2 ZNF717 YBX2 RTN4 LRRC3 D2HGDH WDR45B PFAS UMAD1 IKZF1 TUBD1 KMT2E KIAA0040 IPO4 FIRRM
FZD1 WHAMM HOXC5 DNAJB4 C15orf61 AQP2 DSE GUSB CD81 PDP2 AMD1 VGLL4 PPP1R27 GTPBP2 AUNIP NPW FICD HAUS3 CA13 NHERF2 ZNF518A INTS1 CTU1 ABT1 MRPL19
ZDHHC4 FMC1-LUC7L2 CAPZA2 DCAF8L2 PCBD1 PLEKHG6 ZNF689 ARHGEF16 MAPDA MMAA TSG101 TSPYL2 METTL9 SERINC5 OPTN ZNF419 MEN1 ESD XRCC3 RBM4B DARS2 RBM23 H2BC15 PLXNB2 TDRD12
DAB2IP TMEM70 IFT70B SLC60A2 LINC02693 GABARAP ARL10 DNAJC25-GNG10 ZNF385C SUPT5H ZFP30 CD55 NUP42 TWIST1 SLC15A4 DBNDD2 ZFAND1 RPL17-C18orf32 SNAI1 RPL23 INPP5E ILDR1 UTP4 ARHGEF5 NBL1
PTK7 TGS1 NAIF1 TAF7 MROH1 LITAF SLC25A23 SBK1 GLMP USP26 ENSG00000272822 NAA40 SNX8 MTHFD2L ATP5MF ZNF623 NRSN2 EBNA1BP2 DNAJC22 HR PI3 STEAP2 SFR1 IQSEC1 LRRC56
GADD45B GRIN2D WNK2 ELOC HAS3 ZNF727 UNC119B CRYZ CFAP58 AQP11 PROCR EIF3E CD226 ZNF320 STARD9 SEMA4B UPK1A PSMB5 SDHD IP6K2 ODR4 CD58 FSAF1 TRIR CEP170B
ZNF394 SNAP23 MCTP2 AGK ZNF646 THEM4 USP6NL PRSS8 TAF8 YIF1A ZSCAN20 CBFA2T2

Targets supported by PAR-CLIP, qCLASH (9):
- SERINC3 (serine incorporator 3)
- CEBPB (CCAAT enhancer binding protein beta)
- RBCK1 (RANBP2-type and C3HC4-type zinc finger containing 1)
- PLPP5 (phospholipid phosphatase 5)
- HELB (DNA helicase B)
- CTDNEP1 (CTD nuclear envelope phosphatase 1)
- TGFB1I1 (transforming growth factor beta 1 induced transcript 1)
- PYGL (glycogen phosphorylase L)
- RFT1 (RFT1 glycolipid translocator homolog)

Targets supported by qCLASH (28):
- ABHD15 (abhydrolase domain containing 15)
- BBC3 (BCL2 binding component 3)
- BRD8 (bromodomain containing 8)
- FOS (Fos proto-oncogene, AP-1 transcription factor subunit)
- H4C3 (H4 clustered histone 3)
- HIBCH (3-hydroxyisobutyryl-CoA hydrolase)
- MID1IP1 (MID1 interacting protein 1)
- MIF (macrophage migration inhibitory factor)
- MT-ATP6 (mitochondrially encoded ATP synthase 6)
- MT-ND4 (mitochondrially encoded NADH dehydrogenase 4)
- PFKL (phosphofructokinase, liver type)
- PNPLA2 (patatin like domain 2, triacylglycerol lipase)
- PPIAL4G (peptidylprolyl isomerase A like 4G)
- PPIH (peptidylprolyl isomerase H)
- PTCH2 (patched 2)
- QRFPR (pyroglutamylated RFamide peptide receptor)
- RAB43 (RAB43, member RAS oncogene family)
- RETSAT (retinol saturase)
- RPL31 (ribosomal protein L31)
- RPL35 (ribosomal protein L35)
- RPLP1 (ribosomal protein lateral stalk subunit P1)
- RPS2 (ribosomal protein S2)
- RPS27 (ribosomal protein S27)
- SELENOS (selenoprotein S)
- SNAPC1 (small nuclear RNA activating complex polypeptide 1)
- SNX5 (sorting nexin 5)
- TTLL6 (tubulin tyrosine ligase like 6)
- TUBA1B (tubulin alpha 1b)
